Set: Bacteria translocation, dataset: 4b799ecdbaaed2faed2af91e3d5ab721
Species: Homo sapiens
Database: Enrichr library Enrichr Users Contributed Lists 2020
Set type: gene lists contributed by users
Resource: https://maayanlab.cloud/Enrichr

Genes (1307):
OR1I1 HSP90AA4P GJB5 ARL6IP6 CKAP2L TMEM92 ZNF136 SLC38A8 CCDC125 ZNF428 PWWP2B TICAM1 TRIM51G SLC26A11 DEPDC7 MIER3 ARID2 COL5A1 EMD CANX SLC36A1 ASB18 SURF1 OTOS HDX
OR10C1 SLC16A4 GKN2 TFF3 DPEP1 LLGL1 FOXD4L3 TMEM17 ERCC2 DDR1 TAS2R38 FBXO47 OR3A1 MEPE SERINC4 EVI5 IL17RE SFRP5 BCAR3 TOMM20 TMEM200B NTAN1 TRIM43 FAM47B TOMM5
FAM181B SLC2A7 HRC EVC MRPL19 KLHDC8B OIT3 OR1B1 IL34 COL7A1 WNT7B LSMEM2 MAGEB6 SEMG2 RFPL2 HMGN3 ISCA2 TAF4 ERICH1 KLHL33 MCM3AP MNDA UBQLNL NT5M TMEM64
SAMD12 TRIM25 VPS37A TMEM68 FAM78B OR51G1 METRN TOP3B CSMD2 ACTBL2 DSEL SCGB2A1 IL9 RNASE10 COX8C ONECUT3 TSLP FAM151B OR1N2 CENPP CD83 RTP4 RUNDC1 CETN1 PERP
SREK1 OR6Y1 TMEM184A CLEC7A GATA6 ALG10B TMEM37 FBXO15 SNTN LRRC52 ANKFN1 CALU GATA2 FNDC7 DRD2 ZNRF3 GDPD1 MATN3 HGSNAT SLC36A2 CCDC138 MRPL10 JAM2 NHSL3 ZCCHC12
CCDC112 NRF1 RWDD4 WIPF2 TXNDC16 CYB5R5 KLHL14 ANKS6 JPH4 MUC20 OR1L6 BLOC1S1 SSU72 SPARCL1 CCNJL KRT25 SRXN1 MEIG1 TMEM229B MFSD12 SCFD2 MTIF3 KRTAP5-10 ABRA ASXL1
GABPB2 NDUFS7 EFCAB3 PIK3R6 KIF18B EREG NLRP7 FCGR2C CBS PIH1D2 N4BP1 ANKRD13C PAIP2B TNFSF10 IGSF11 IRX2 RPUSD4 TSTD2 KIAA1958 TMUB1 CCNYL1 ANKRD23 USP54 LMAN1 DCST2
HIGD2B NLRP3 ROPN1B COL25A1 ZNRF4 IST1 TTC39B SRRD FRMPD2 KIAA2013 CCDC27 SCP2D1 ISM2 SLCO1B3 ERCC4 SPAG17 TMEM108 RNASEH1 KPRP SMCO3 BRCA1 MRPL9 JSRP1 GIMAP7 SPTSSA
CELSR2 SAMD3 MTHFR TATDN2 PPP1R1C OR8K3 CTAGE15 RASGEF1B LIN54 SPRN SLC11A2 FAM171B ZSCAN5B TMEM201 TRIM64 SH2D5 HIGD2A NMRAL1 ENTHD1 OR2A14 FECH OR2L2 ANKRD29 BPIFA2 CISD2
SLC38A9 CREG2 ASPRV1 ZNF804B C1QL2 LRRC34 KRTAP5-7 OTOL1 IRF2BP2 FAM47C MATN1 AKR1B15 BARHL2 PSRC1 PABPC4L IKBIP PRELID2 TRIM49D2 CLPTM1L OR52R1 ZNF804A ZKSCAN7 NCCRP1 GP1BB AMER1
ADIG ZNF709 FAM110B SLC26A2 COA5 PKD1L3 RUNX2 MAF1 CMC1 ZNF846 TPRG1L SCGB1C2 FAM171A2 KIF2B TECTA STRN HSFY2 CHAF1A ANKRD24 LURAP1L LRRN4 MTCL2 KRTAP10-9 DRC5 TXLNA
MEOX2 TRIM49D1 FMC1 ZNF670 TET3 ARX SAYSD1 NRSN1 NKD1 RPL15 LIX1 FNBP1L EPHA10 NUDT10 TMEM65 GGTLC3 GGTLC1 BROX MS4A4A UTF1 LRRFIP2 AMOTL1 TOR1AIP2 PANX3 SYDE1
GTSF1L DCDC2B SAMD10 CENPK WBP2NL LRRC45 CRELD1 CDPF1 NACA MANEAL BNIPL SPATA2L FAM47DP ANAPC16 ELF4 SYNE3 VWA3B DNAJC25-GNG10 KIF7 DTNA TECTB YDJC OLFML2A ATAD5 IER3
FAM76A SCGB2A2 ETV2 LCK SCGB1C1 FAM24B ZMYM5 TAPT1 CSRNP2 OR5M11 ITPRIPL1 CILP2 ZNF575 OR9Q2 WDR81 ZNF384 JAM3 OR8U9 NHLH1 ACCSL XRRA1 RASAL3 MAMDC4 TMEM72 ZC3H18
STRC TRGV3 OR3A3 DNAJC25 OR1E3 ARRDC4 CCNYL3 COMMD6 OR2Z1 NOXO1 DHTKD1 UFSP1 SFTA2 PASD1 SUSD3 ANKRD35 DPY19L3 DNAH17 KRTAP10-12 CAPRIN2 SCAMP1 NHSL1 RFTN2 GID4 KBTBD7
CEP57 IGIP HNRNPA1 NADSYN1 GCOM1 FUBP1 SLC22A9 PLEKHB1 MBOAT1 SHC4 CHML SPATA4 BTNL9 OR1D5 FRMD6 SULT1C4 CPNE9 OR5M3 MRPS11 NFATC4 DHFR R3HDML CDC50B NLRP12 LZTS2
TMEM205 ESCO2 MID1IP1 RIBC1 CBLN4 MFSD6L CIB4 OR2C1 JOSD2 IRAK1BP1 DHFR2 DCLRE1C SLC47A1 B3GNT8 HCLS1 ABHD16B ZPBP2 TCEAL3 CCDC24 CHMP7 OR4K5 IRGQ DYDC1 TTC23L GRIFIN
UBXN2B METTL18 TXLNB NICN1 NUP35 RC3H1 TMEM88 NLRP6 KLHL15 CEP120 FBLN7 ANO5 TRIML2 ADCK5 GPC2 MEI1 RSRC2 ZNF827 GIMAP8 ZNF679 ECSCR TMEM167A SPACA4 VKORC1L1 SLC6A19
ADAD2 TRAPPC5 HAPLN3 PAQR8 UPP2 CDC42EP5 CCDC154 RAB3C FAM53A MISP OR6B3 CCER1 LSM14B FAM187B PLD6 GAPT ANKRD50 FUNDC2 CASQ1 TMEM170A S100Z DEFB129 TBCC CIMAP1C KRTAP10-4
DNAH10 B2M NUP43 FAM110C OR2A25 TMEM117 NPS FOXN4 MIPOL1 ITGB1BP1 MFF LYNX1 SPATA18 FSIP1 MROH8 CNST SAMD1 OR10K2 NAA10 MRPL1 KRTAP10-8 HAUS8 OR5AR1 SNAPC1 ANKRD13A
OR4S2 OR2AG1 OVOL1 RWDD2B TRIM49B RDH10 DYRK1B TLDC2 CCDC167 ISG15 ACOT4 CA2 SLC26A3 RBM46 OR4C11 SAMD7 LMF1 LYNX1-SLURP2 RDH12 OR13F1 KRTAP10-10 ZNF488 OR5T2 ARK2C KRTAP10-3
ZC3HAV1L SEC14L4 CCDC42 FBXO45 IFNL3 TTC36 SNCAIP B4GALNT4 ZCWPW2 OR1L8 CSMD3 ZNF469 GALNTL6 HNRNPA1L3 FRG2B TRGV4 MLH1 XKRX DCAF4 TMEM71 GDF10 GPR153 CETN2 ANKRD46 TMTC4
SH3RF2 SNAP91 OR4X2 RIMS4 KRTAP5-2 OR1L4 KRTAP10-11 DCST1 PSD TMEM161B OR5M10 COG7 COL1A1 KRTAP10-5 NDUFB2 UBE3D COX19 DPP9 FAM167A FAM47A LILRA5 RUNX1T1 E2F7 ARL13B SLFN5
XRCC4 NFE2 KRT28 LRRC2 MS4A4E UBL4B IQSEC1 GDPGP1 HRK CBLN3 BSX SH2D6 TRPM6 TNS4 DEFB125 CAV1 HORMAD2 CTAGE6 SECISBP2 CAMSAP1 SLC22A10 SHPRH SMAD3 COMMD1 MYPN
TIGIT SCGB1A1 HSPA1L OR11L1 NKAIN1 OR51I1 PDCL2 INTS5 RTP1 PRKAG2 KLK9 CBLN2 CCDC12 CTAGE4 LCE1E SHISA3 CCPG1 CCIN OR51F2 SCEL TSPAN3 CYB5D2 FMR1NB DACT2 KRT79
SLC24A4 ATXN1L RAB19 NOP9 GRSF1 IL33 DENND5B OR8K1 OR2Y1 TMED6 IFNL1 GPIHBP1 FRMPD2B OR2L3 MCU NUDT1 GTF3C6 MPP1 CC2D2A PRICKLE2 TBC1D21 CD46 KRT24 NAIF1 SCRN3
KRTAP10-6 SULT1C3 CC2D2B AADACL2 OR2W3 LMO2 CLVS2 MXRA7 DZIP3 OR1D4 SPATA25 POFUT4 SLC17A8 PIGQ VANGL1 SPRR4 GJB1 MRPL14 NUS1 RAB8B TEKTL1 NDUFAF2 IGFL4 DCBLD2 COMMD7
MTF1 FAM170B AFG2A SLCO1B1 ADAMTSL5 OR4K2 TRIM77 SHISA8 TMEM202 OR5AS1 OR2M2 KLHDC7A MLLT1 MOSPD2 UGT3A1 UBLCP1 TRIM67 NIPAL1 MESP2 ZNF852 NDRG3 GGN RFPL4A SLC22A25 NDEL1
FOXO3 DNAJB1 SLC47A2 FAM219A CDRT4 FCGR2A DCAF4L1 OR2L5 CCDC107 PNPLA5 PDCD1 SQSTM1 DNAJC18 CCDC124 TRIM51 BTLA DAND5 ZNF506 TSPYL1 TRAM1L1 TRGV2 FNDC3B SPTSSB MATN2 SMCR8
MAEL CLRN1 GATA4 TRIM71 LYPD4 GRB2 OR1E1 CMTM2 LRRC28 UBB TBC1D5 ZSCAN5C PKMYT1 STARD3NL AADACL3 FBXL16 CD300LG EGFLAM TAOK2 SHISA4 UNC13D AMMECR1L RNF168 ATP6V0E2 SPRYD3
TIPE1 FASTKD4 IGFL3 KRTCAP3 GPR180 DFFB CD84 TMEM252 LRIT3 LCA5 GIMAP1 METTL2B SMIM14 OR10A2 NAF1 EME1 PHF13 LIN52 MRPS9 GJA5 KRT74 OCIAD2 OR10A5 PTCRA TAMM41
CLNK TMEM154 MBD6 SACK1G MAGEB5 IL2RG TMEM86B CCDC60 DCAF4L2 ARHGAP11A TEKT4 DGCR8 LUZP1 UGT3A2 MCM9 PUS10 SLC38A10 KRTAP10-1 FBXO48 DPPA2 CTAGE1 ACOT2 ACTL10 CLYBL FAM180A
PRSS35 CD300E ECT2L TRGV5 HSD17B14 FREM1 KHDRBS2 GRXCR2 PNLDC1 HSPA1A OTOR LGI3 HSP90AA1 EMC2 MICA TRIM64B OR4C16 PLA2G2C SLC35F5 MAP1LC3B SDHAF1 BANF2 BECN1 LYRM9 TAF1B
DHRS3 TRNP1 C1QL4 PPP1R14D CENPM CDK4 CIAPIN1 OR1D2 SLCO1B7 FBXL14 NAA20 EPC1 F8A1 FAM163A NANP SLC2A14 CRB3 RSAD2 CLDN7 SSBP4 ACOT1 RPL22L1 DEPDC5 ALG14 SNX31
RFPL3 RAB11FIP3 SLC9A9 CCDC116 SLFN11 DIP2B OTOA TMCO5A OPHN1 ANKAR TMEM198 MAPT IGSF9 HCN1 TBPL2 GGT3P MRPS14 OR5A1 RAB37 TLR9 STRCP1 RUNDC3B ZFP92 CLASP1 TRGV1
NAGLU CCDC50 SEMG1 ZMYM3 OR11H6 OTOP1 GGT2P COL6A3 IL18RAP OR52E4 MICB TMEM52 USH1G MAF ASB11 DEDD2 TCN2 ITPRIPL2 MS4A13 ATXN3 NADK2 PLEKHG5 QSOX2 CHCHD4 CA9
RGS21 DAW1 OR9G1 ENO3 ANKK1 ATP13A5 GPX8 ROPN1 ZNF124 FMC1-LUC7L2 KRT77 CEACAM20 OR2T5 CLEC4D OR52I2 TRIM49C GPAT2 LRBA SYCN SESN3 TMEM190 SMAD9 NDUFB5 POU5F2 TBL1X
APCDD1 OR52A5 MRPS22 MYB FOXD4L4 GPX6 SAMD14 ELFN1 CLIP2 CCDC171 MBLAC2 FAM24A CCDC122 F8A3 DRC8 SLC25A36 OR4D2 TNFSF12 JAGN1 CPLX3 TBL1Y OR51B2 OR4C6 CCNYL2 HNRNPA1L2
ZNF831 BRF1 OR5AN1 ESRRB RALYL CPSF4L OR5M1 IGFL2 GUCA1B ITPRIP SPINK13 VCF1 CBY3 FGFBP3 LY6G6D MPP7 PDZK1IP1 UPK3A LBH AMZ1 KRT71 SLC35F3 MMP1 ASB7 REG3G
WDSUB1 ANKRD60 GALP LHFPL4 TYW3 EFNB1 MVB12A OTC RRM2B TCF23 LZIC KY SNRNP48 KANK4 SMTNL1 PFDN2 CLRN2 NLRP2 CEP85 POLR2M NKX2-2 TMC8 METTL21C FBXO39 RFPL1
NPR1 RNF183 ASB6 TMC4 TMCC3 MYZAP LCA5L NLRP4 APOOL ANKMY2 ZPLD1 LRFN5 OR8U1 CACNB1 OR5D14 OCM CNIH3 TCEAL5 BBS12 IFNL2 SH3BP2 PM20D1 OR13C9 FOXD4L1 RGS7BP
KRTCAP2 SLC34A3 RNF217 TAF12 RNASE12 GTF2H4 AGR3 KIAA0753 ANO6 SEPTIN10 F8A2 MAP1LC3B2 HSFY1 NPAS2 FRG2C OR10P1 LCE1C SOCS2 TMEM204 MAGEB6B EXOC8 EFCAB8 OR2M5 CCDC13 COQ10A
GLOD5 SYNE4 FGD5 CCDC63 MARVELD2 NHSL2 FRG2 OR2M7 NUDT17 PDZD4 DEDD ARRDC1 FAM81A KLHL17 RNF222 SH3PXD2A CERS3 CDC14B CTAGE9 RNF38 GTF3C4 RGMB LPIN3 CLDN4 DHPS
MDGA2 PATE4 FAM117B NRN1L FAM163B AKR1B10 TNFSF12-TNFSF13 LCP1 ABHD12B GGT1 TRIM49 XIRP1 RNF149 ZSCAN5DP SLC2A3 NANOS1 LUZP2 SAMD15 ISM1 CTBP1 CCDC142 OR9A2 ANO3 OR2T4 HDGFL1
GGTLC2 GAN FAM3D ZSCAN5A ASB14 NFATC1 NOTCH3 HEMK1 PPP4R2 CAMP FLCN MTA3 FCGR2B DCP1B TMEM171 MEN1 MIA2 FAM161B F8 SLFNL1 TRIM64C DEGS2 R3HCC1 SACK1D GATA1
BEND2 CLEC14A A3GALT2 FCER2 OR2L8 RFPL4AL1 TFAM LCE1B CCDC80 ZNF362 HNRNPM DHDH PPM1N ARL16 DRGX DACT3 ZCCHC18 PRDM16 OR14C36 DHODH NAV1 NUDT19 NRBP2 OR52I1 TMEM207
STT3B WDR49 TRIM43B ZNF722 FRAT1 EDA ECE1 KBTBD4 LETM2 PRIMA1 OR10AD1 COL6A2 TRAK2 RNF187 OR10V1 YTHDC2 ZDHHC20 TTYH1 TATDN3 DENND2C CDC20B CMTM8 UBE2F FOXD4L6 MADCAM1
RPL24 ZGPAT OR51B4 FAM43B PACRGL ZDHHC23 PRRC1 CITED4 HSCB C2CD5 CCDC17 VSTM2B CCDC71 PYHIN1 HORMAD1 CDX4 UNC45B CRYGN NEURL4 VMA12 SGSM1 SH3D19 CDH5 SLC38A11 TRGV8
SYNPO2 CST11 YIPF7 TTC14 ANGPTL4 SRFBP1 SAMD8 SAMD9L PHACTR4 OR2M3 OR52H1 NLRX1 CDCA3 CNBD1 SOWAHA OR6B2 IQUB NR2C2AP ZNF800 ALG10 TMEM52B ASB15 COX7B2 NUDT11 TIFAB
SLC25A34 CALML4 OR2T29 ARHGAP22 BPIFA3 OCM2 SDR39U1 FGF18 CCDC117 OR5B12 IL31 NFAM1 UTP23 CNKSR3 CDC14C PROX2 NPHP1 MPZL3 ROMO1 OR2F2 TMEM200C UPK2 RBBP4 LYPD2 LIPK
KRTAP27-1 GPATCH4 BEGAIN ZBTB10 CSTL1 CTAGE8 ZDHHC4 MIB2 SACK1C IGFBPL1 ZNF735 SLFN13 TMEM106A SGPP2 FBXO16 OR2AG2 ANKRD13B NME3 COX7C ZNF486 SERPINA9 SLC38A6 METTL2A NCBP1 L3MBTL4
KRTAP10-2 OR1N1 ZBTB48 CD163 HEXIM2 HFM1 GLCCI1 DNHD1 OR8K5 SAMD11 FOXD4 WNT9A C1S SLC5A6 RPS4X EML5 FOXD4L5 MLLT6 KIAA0319 LCLAT1 TSPYL6 RNF151 FGR DOK1 TTC24
DAB2IP UBXN2A LEAP2 CBFA2T3 IGSF5 ATP9B RANBP3L
